Organism: Rattus norvegicus
Source: Gene Ontology annotations
Aspect: biological process
Further genes annotated only to more specific terms: 536
Evidence codes: IBA biological aspect of ancestor; IEA electronic annotation; ISO sequence orthology; ISS sequence or structural similarity

Genes annotated directly (3):
- Col3a1 (collagen type III alpha 1 chain): involved in, ISO
- Plk3 (polo-like kinase 3): involved in, ISS; IEA; ISO
- Polh (DNA polymerase eta): involved in, IBA; IEA

Genes annotated directly: involved in, IEA (6):
- Col6a1 (collagen type VI alpha 1 chain)
- Col6a2 (collagen type VI alpha 2 chain)
- Hus1 (HUS1 checkpoint clamp component)
- Itgb1 (integrin subunit beta 1)
- Rnf168 (ring finger protein 168)
- Vwf (von Willebrand factor)

Genes annotated directly: acts upstream of or within, ISO (7):
Bcl2l1 Krt14 Mbd4 Myc Snai2 Fancg Kit

Genes annotated directly: involved in, ISS; ISO (4):
Cdc25a Ogg1 Smc1a Txn1

GO term: response to radiation
Any process that results in a change in state or activity of a cell or an organism (in terms of movement, secretion, enzyme production, gene expression, etc.) as a result of an electromagnetic radiation stimulus. Electromagnetic radiation is a propagating wave in space with electric and magnetic components. These components oscillate at right angles to each other and to the direction of propagation.
Identifier: GO:0009314
Synonyms: response to electromagnetic radiation stimulus; response to radiation stimulus
Parent terms: is a response to abiotic stimulus
Child terms with annotated genes: response to light stimulus (396); response to ionizing radiation (217); cellular response to radiation (209)
